DNA topoisomerase type II (double strand cut, ATP-hydrolyzing) activity
Caenorhabditis elegans, Gene Ontology annotations

Catalysis of a DNA topological transformation by transiently cleaving a pair of complementary DNA strands to form a gate through which a second double-stranded DNA segment is passed, after which the severed strands in the first DNA segment are rejoined, driven by ATP hydrolysis. The enzyme changes the linking number in multiples of 2.

Identifier: GO:0003918
Synonyms: DNA topoisomerase type II activity
Parent terms: is a DNA topoisomerase activity; is a ATP-dependent activity, acting on DNA
Aspect: molecular function
Evidence codes: IBA biological aspect of ancestor; IEA electronic annotation

Genes annotated directly (4):
- top-2 (DNA topoisomerase 2 top-2): enables, IEA; IBA
- spo-11 (DNA topoisomerase (ATP-hydrolyzing);Meiotic recombination protein spo-11): enables, IEA
- R05D3.12 (DNA topoisomerase 2;Putative DNA topoisomerase 2, mitochondrial): enables, IEA; IBA
- cin-4 (DNA topoisomerase-like protein cin-4): enables, IEA; IBA
